regulation of mRNA processing
Xenopus laevis, Gene Ontology annotations

Any process that modulates the frequency, rate or extent of mRNA processing, those processes involved in the conversion of a primary mRNA transcript into a mature mRNA prior to its translation into polypeptide.

Identifier: GO:0050684
Parent terms: is a regulation of mRNA metabolic process
Regulates: regulates mRNA processing
Child terms with annotated genes: regulation of mRNA 3'-end processing (1); regulation of mRNA splicing, via spliceosome (30); positive regulation of mRNA processing (3); negative regulation of mRNA processing (3)
Aspect: biological process
Evidence codes: IEA electronic annotation; ISS sequence or structural similarity

Genes annotated directly (3):
- alkbh5.L (alkB homolog 5, RNA demethylase L homeolog): acts upstream of or within, ISS
- dhx9.L (DEAH-box helicase 9 L homeolog): acts upstream of or within, ISS
- ptcd2.L (pentatricopeptide repeat domain 2 L homeolog): acts upstream of or within, IEA; ISS

Further genes annotated to more specific terms (31):
celf3.L rbmx.S wtap.L wtap.S rest.S rbfox2.L srsf10.L fmr1.L jmjd6.S rbfox3.S celf3.S rbm8a.S jmjd6.L rbm5.L tia1.L rbm24.S rest.L rbm24.L rbm8a.L srsf10.S arglu1.S rbm5.S fmr1.S rbfox2.S mettl16.L
nsrp1.L smu1.S rbm15.S rbm15.L rbpms2.S elavl1.L
